Organism: Homo sapiens
Source: GeneSigDB
Tissue: Leukemia
Study organism: Human
Platform: affy_U133A
Source paper: PMID 16140871, SuppTable71

Genes (155):
ACTN1, ADAM19, ALOX5, ALOX5AP, AQP3, AZU1, BCL11B, BLVRB, BPI, CALM1, CCL4, CCL5, CCR7, CCR8, CD14, CD163, CD1D, CD2, CD36, CD3D, CD3G, CD48, CD7, CD8A, CD96,
CDA, CDC25B, CEACAM6, CEACAM8, CHST2, CHST6, CKAP4, CORO1A, CPVL, CRTAM, CSF2RA, CST3, CST7, CSTA, CTSB, CTSH, CYBB, DEFA1, DEFA4, DOK2, DUSP1, F13A1, FBP1, FCGR2A, FCGR3A,
FCN1, FGL2, FGR, FYB1, FYN, GNLY, GPR65, GZMA, GZMB, GZMH, GZMK, HCK, HK3, HNMT, HSPA6, IGF2R, IGLJ3, IL10RA, IL13RA1, IL18RAP, IL7R, IQGAP1, ITGAM, ITGAX, ITGB7,
ITK, KCTD12, KLRB1, KLRC3, KLRC4, KLRD1, KLRF1, KLRF2, KYNU, LBH, LCK, LEF1, LGALS2, LGALS3, LILRA3, LILRA4, LPXN, MAFB, MAN1C1, MGAT4A, MNDA, MS4A3, MS4A6A, MYBL1, MYO1F,
NCF1, NCF2, NEDD9, NELL2, NKG7, NPL, OSTM1, PDXK, PILRA, PRF1, PRKCA, PRKCD, PRTN3, PSAP, PSTPIP1, PTGDS, QPCT, RAB27A, RAB31, RASGRP1, RBL2, RNASE2, RNASE3, RNASE6, RORA,
RTN1, S100A10, S100A12, S100A9, SAMHD1, SECTM1, SERPINA1, SGSH, SIGLEC7, SLC11A1, SLC15A3, SLC7A7, SMPDL3A, SPIDR, STX11, SUCLG2, SYNE2, TBC1D8, TBX21, TFEB, TGFBI, TGFBR3, TIAM1, UBE2D1, UGCG,
VNN2, XCL1, XCL2, ZFP36, ZFP36L1

Signature: Leukemia_Toren05_224genes
Supplemental Table 7. Genes down-regulated by more than 2 fold in CD133+ as compared to CD133- cells
